Organism: Homo sapiens
Source: MSigDB 2026.2.Hs, GO biological process

Members (5):
IFT122, OFD1, ZNF281, GREM2, FUZ

Gene set: GOBP_EMBRYONIC_BODY_MORPHOGENESIS
embryonic body morphogenesis
Exact source: GO:0010172
